ZNF646 (zinc finger protein 646)
Homo sapiens, ChEA3, ARCHS4 co-expression library

Content: the 300 genes whose expression follows the factor's most closely across public RNA-seq samples

Co-expressed genes (300):
FBRS RARA CSNK1G2 SBNO2 ACIN1 ARAP1 GRK2 ZBTB7B PRRC2A UPF1 ARHGEF2 PBX2 PPP1R9B SLFNL1 DNM2 REXO1 GRK6 TAOK2 ATXN7L3 PPP6R1 KMT2D LENG8 AP2A1 GTF2IP20 XPO6
SF1 CSNK1D CIC MYO9B SH3BP5L FZR1 RAB35 SMCR8 PPP1R18 PCNX3 DCAF15 OGFR U2AF2 NADK KMT2B KDM5C VASP MED25 NBEAL2 EHBP1L1 GMIP RNF44 WDTC1 RNF40 INPPL1
ZNF865 MOGS FMNL1 GGA3 CSK TMEM259 ZDHHC18 TRIM25 STAT6 CFAP144P1 FAM187B GNAI2 ERF CARM1 ZMIZ2 STK11 ANAPC2 CCDC188 GARIN5B NOP9 MARK2 SRCAP ACTL7B RNF151 MAP3K11
PPP1R12C ELF4 HNRNPL AKNA PRR12 TYK2 EFHD2 RAPGEF1 TBC1D28 GOLGA6L7 SPATA31A1 TNRC18 KLF13 LRCH4 KIF2B BAG6 RABL6 CAMTA2 SH3BP1 SBF1 BRD2 INTS1 HNRNPUL1 NACC1 TBC1D3B
ABCA7 RAVER1 PCSK4 TXNDC2 NEURL4 PRR30 DHX34 SEPTIN9 IGF2R HOMER2P2 UBTF GNB2 LRFN4 SUPT6H SRRM2 DNAJB8 SF3A1 SPATA31F1 RXRA WAS SPI1 SLC6A6 PNPLA6 TTC7A LRP10
TCF20 TLN1 NDOR1 SPPL2C CLASRP FAM157A ARHGDIA ARRB2 GOLGA6D GATAD2A PKN1 H1-7 SPATA31C2 WDR81 GOLGA6L2 KDM2A MAP3K3 ARHGAP45 TLE3 ZNF598 ARHGAP30 SYMPK PRM3 ARHGEF1 SP1
MTA2 FBXL19 SUN2 PHOSPHO1 GOLGA6L10 GOLGA6L3P AP5B1 CAPN15 PHRF1 SMG5 MYO1F STRN4 MLLT6 RECQL4 SEC16A SPATA31D1 PRKCSH SPATA3 PGAP6 SPATA31D5P ARHGEF18 HCFC1 DUS1L AKT1 USP19
BLTP2 KHNYN ACTRT2 CHPF2 RERE SF3A2 NFAM1 MYH9 SRRM5 SCAF1 GARIN6 MKNK2 EIF4G1 NCF2 ISY1-RAB43 TMEM63B ABTB1 CPSF7 MID1IP1 CCDC185 ZC3H18 MAZ HCK GARIN3 DOK3
GLT1D1 SNRNP70 GOLGA6B KLF16 TRIM42 TCIRG1 EEF2 GIGYF1 GARIN1B DOT1L TNFRSF10C PLEKHO2 FRAT1 PITPNM1 EME2 EVX2 ZNF276 SLC16A3 IMPDH1 TGFB1 SART1 TNP1 PREX1 GOLGA6L5P TPPP2
GOLGA6L22 CLCN7 NUP210 FAM53B SETD1A CMTR1 RPS6KA1 STK40 CNOT3 ABHD17A PACS1 RAB43 SIPA1 LDB1 GRINA POM121 CXCR1 ADAM8 CEACAM3 SLC45A4 ST6GALNAC2 STPG3 CORO1A NCF1C DENND4B
ATXN2L FRAT2 DAZAP1 INO80E TFE3 MBOAT7 ADGRE5 MCL1 CACTIN LILRB3 TBC1D3P2 GTF3C1 CIMAP1B GTF2IP12 DUSP21 SMAP2 ZNF787 UBQLN3 ZYX CCDC71 ITGB2 GCN1 JADE2 STK10 GAK
CTDP1 GTPBP1 PIEZO1 FCN1 FAM78A XAB2 ARHGEF11 MAPK8IP3 FGR HOMER2P1 GOLGA2P6 ATG16L2 LASP1 PHC2 R3HDM4 TIGD5 ARHGAP4 INCENP MAML1 PHF1 ADGRE3 NMTRS-TGA3-1 IGHD1-1 IGHD1-14 IGHD1-20
